# BUB1

Organism: Homo sapiens
Source: Harmonizome dataset PhosphoSitePlus Substrates of Kinases
Set type: kinase
Association: substrate-kinase associations from low-throughput or high-throughput phosphoproteomics data
Measurement: association by data aggregation

BUB1 mitotic checkpoint serine/threonine kinase. This gene encodes a serine/threonine-protein kinase that play a central role in mitosis. The encoded protein functions in part by phosphorylating members of the mitotic checkpoint complex and activating the spindle checkpoint. This protein also plays a role in inhibiting the activation of the anaphase promoting complex/cyclosome. This protein may also function in the DNA damage response. Mutations in this gene have been associated with aneuploidy and several forms of cancer. Alternate splicing results in multiple transcript variants. [provided by RefSeq, Jul 2013] (NCBI Entrez Gene Database, 699)

Genes (3):
- BUB3 (BUB3 mitotic checkpoint protein)
- CDC20 (cell division cycle 20)
- H2AC13 (H2A clustered histone 13)

Link: http://www.ncbi.nlm.nih.gov/gene/699
